# Type 3 dendritic cell (DC3), Undefined

Organism: Homo sapiens
Source: CellMarker 2.0
Tissue: Undefined
Condition: normal

Marker genes (10):
- CD14 (CD14 molecule): review (PMID 33250080)
- CD163 (CD163 molecule): review (PMID 33250080)
- CD1C (CD1c molecule): review (PMID 33250080)
- CD36 (CD36 molecule (CD36 blood group)): review (PMID 33250080)
- CLEC4E (C-type lectin domain family 4 member E): review (PMID 33250080)
- FCER1A (Fc epsilon receptor Ia): review (PMID 33250080)
- FCN1 (ficolin 1): review (PMID 33250080)
- S100A8 (S100 calcium binding protein A8): review (PMID 33250080)
- S100A9 (S100 calcium binding protein A9): review (PMID 33250080)
- VCAN (versican): review (PMID 33250080)

Papers: Decoding the Heterogeneity of Human Dendritic Cell Subsets. Trends in immunology 2020 (PMID 33250080)
